Gene list: Fumaric acid
Species: Homo sapiens
Database: Harmonizome dataset HMDB Metabolites of Enzymes
Description: A butenedioic acid in which the C=C double bond has E geometry. It is an intermediate metabolite in the citric acid cycle. (Chemical Entities of Biological Interest Ontology, CHEBI_18012)
Link: http://www.hmdb.ca/metabolites/HMDB00134
Set type: metabolite
Association: protein-metabolite associations by manual literature curation
Measurement: association by literature curation

Genes (11):
ME2, ASL, SDHA, SDHC, FAH, SDHD, SDHB, FAHD1, ADSL, FH, DBH
